Organism: Homo sapiens
Source: Enrichr library Rummagene signatures
Set type: gene sets mined from supplementary tables of open-access papers
Resource: https://rummagene.com/

Labelled up (99):
MIA2, CTAGE9, USP20, PDPK1, SLC10A5, PCDHGB2, POMK, TUG1, TEF, PCSK9, GJC1, AP4S1, GJC2, CTAGE15, IRF5, DRC3, CTAGE4, PCSK6, FOXD4L1, LAT2, FUT2BP, CHURC1-FNTB, TBC1D16, POC1A, MICOS10-NBL1,
PARD3B, FNTB, ALKBH2, RAD54L2, ACBD4, FOXD4L5, TSTD3P, PLA2G3, FOXD4, FOXD4L4, RPGR, MT1X, PCDHGA6, MFSD1, SPATA25, CD274, ZCCHC12, ARID4B, FNIP2, CTAGE8, PRXL2B, CNOT9, USP6NL, NXPE3, ADCK1,
ANKRD54, HOXB13, CTAGE1, GALNT4, SLC30A4, POC1B-GALNT4, DNAJA4, FOXD4L3, PDPK2P, KHDC1, DENND10P1, SPDYA, GBX2, CDYL2, ZNF551, NSFL1C, DNA2, SRMS, GNG3, MT2A, FUT2, NEFM, ZCCHC18, C1QTNF12, CLPTM1,
USP15, GAS1, MX1, KHDC1L, SLC16A5, NBL1, ASB12, TIPE3, INSL5, DENND10, S100A4, NCKAP5, MX2, CTAGE6, UEVLD, PTGER1, TMED8, WDR62, LDLR, ZFAT, AGO3, MZB1, DNAJC28, FOXD4L6

Gene set: PMC6839454-kca-3-kca190051-s005.xlsx-Sheet1-24 And 48 Hr Both Up
Study: PMC6839454
